Organism: Drosophila melanogaster
Source: Gene Ontology annotations
Aspect: biological process
Evidence codes: IMP mutant phenotype

Genes annotated directly (1):
- Debcl (Death executioner Bcl-2): involved in, IMP PMID:10684252

GO term: apoptotic process involved in morphogenesis
Any apoptotic process that contributes to the shaping of an anatomical structure.
Identifier: GO:0060561
Parent terms: is a apoptotic process involved in development; part of anatomical structure morphogenesis
